Organism: Drosophila melanogaster
Source: Gene Ontology annotations
Aspect: biological process
Evidence codes: IMP mutant phenotype

Genes annotated directly (1):
- Ndg (Nidogen): involved in, IMP PMID:30567930

GO term: basement membrane assembly involved in embryonic body morphogenesis
Any basement membrane assembly that is involved in embryonic body morphogenesis.
Identifier: GO:2001197
Parent terms: is a cellular component assembly involved in morphogenesis; is a basement membrane assembly; part of embryonic body morphogenesis
